Set: positive regulation of protein-containing complex assembly
Species: Homo sapiens
Database: Harmonizome dataset GO Biological Process Annotations 2023
Description: Any process that activates or increases the frequency, rate or extent of protein complex assembly. (Gene Ontology, GO_0031334)
Link: http://amigo.geneontology.org/amigo/term/GO_0031334
Set type: biological process
Association: gene-biological process associations from curated gene annotations
Measurement: association by literature curation

Genes (99):
- ABCA1 (ATP binding cassette subfamily A member 1)
- AJUBA (ajuba LIM protein)
- ATM (ATM serine/threonine kinase)
- ATR (ATR checkpoint kinase)
- BAK1 (BCL2 antagonist/killer 1)
- BAX (BCL2 associated X, apoptosis regulator)
- BCL2L11 (BCL2 like 11)
- BID (BH3 interacting domain death agonist)
- BIK (BCL2 interacting killer)
- BMF (Bcl2 modifying factor)
- BRK1 (BRICK1 subunit of SCAR/WAVE actin nucleating complex)
- BTK (Bruton tyrosine kinase)
- CAPG (capping actin protein, gelsolin like)
- CD36 (CD36 molecule (CD36 blood group))
- CDC42EP2 (CDC42 effector protein 2)
- CDH5 (cadherin 5)
- CHAF1B (chromatin assembly factor 1 subunit B)
- CLEC7A (C-type lectin domain containing 7A)
- CLU (clusterin)
- CSF2 (colony stimulating factor 2)
- CXCL13 (C-X-C motif chemokine ligand 13)
- DAB2IP (DAB2 interacting protein)
- DDX3X (DEAD-box helicase 3 X-linked)
- DEPDC1B (DEP domain containing 1B)
- DHX33 (DEAH-box helicase 33)
- EIF4G1 (eukaryotic translation initiation factor 4 gamma 1)
- FAF1 (Fas associated factor 1)
- FERMT1 (FERM domain containing kindlin 1)
- FERMT2 (FERM domain containing kindlin 2)
- FNIP1 (folliculin interacting protein 1)
- FNIP2 (folliculin interacting protein 2)
- FSCN1 (fascin actin-bundling protein 1)
- GBP2 (guanylate binding protein 2)
- GBP5 (guanylate binding protein 5)
- GNL3L (G protein nucleolar 3 like)
- GSK3B (glycogen synthase kinase 3 beta)
- HRK (harakiri, BCL2 interacting protein)
- HSP90AA1 (heat shock protein 90 alpha family class A member 1)
- ICE1 (interactor of little elongation complex ELL subunit 1)
- IFNG (interferon gamma)
- IL5 (interleukin 5)
- ISG15 (ISG15 ubiquitin like modifier)
- LCP1 (lymphocyte cytosolic protein 1)
- LGALS3 (galectin 3)
- MAPK8 (mitogen-activated protein kinase 8)
- MARK4 (microtubule affinity regulating kinase 4)
- MAVS (mitochondrial antiviral signaling protein)
- MED9 (mediator complex subunit 9)
- MMP1 (matrix metallopeptidase 1)
- MMP3 (matrix metallopeptidase 3)
- MTLN (mitoregulin)
- MYD88 (MYD88 innate immune signal transduction adaptor)
- NEK7 (NIMA related kinase 7)
- NRG1 (neuregulin 1)
- PARK7 (Parkinsonism associated deglycase)
- PIEZO1 (piezo type mechanosensitive ion channel component 1 (Er blood group))
- PLCG2 (phospholipase C gamma 2)
- PLEK (pleckstrin)
- PPP2CA (protein phosphatase 2 catalytic subunit alpha)
- PRKD1 (protein kinase D1)
- PSMC6 (proteasome 26S subunit, ATPase 6)
- PTPN22 (protein tyrosine phosphatase non-receptor type 22)
- RACK1 (receptor for activated C kinase 1)
- RAP1B (RAP1B, member of RAS oncogene family)
- RASIP1 (Ras interacting protein 1)
- RHOC (ras homolog family member C)
- RPS3 (ribosomal protein S3)
- SH3GLB1 (SH3 domain containing GRB2 like, endophilin B1)
- SKAP1 (src kinase associated phosphoprotein 1)
- SLF1 (SMC5/6 complex localization factor 1)
- SLF2 (SMC5/6 complex localization factor 2)
- SNCA (synuclein alpha)
- SPIDR (scaffold protein involved in DNA repair)
- SRC (SRC proto-oncogene, non-receptor tyrosine kinase)
- STMP1 (short transmembrane mitochondrial protein 1)
- STUB1 (STIP1 homology and U-box containing protein 1)
- SUMO1 (small ubiquitin like modifier 1)
- SYK (spleen associated tyrosine kinase)
- TAL1 (TAL bHLH transcription factor 1, erythroid differentiation factor)
- TCL1A (TCL1 family AKT coactivator A)
- TERF1 (telomeric repeat binding factor 1)
- TFRC (transferrin receptor)
- TGFB1 (transforming growth factor beta 1)
- TIRAP (TIR domain containing adaptor protein)
- TLR4 (toll like receptor 4)
- TLR6 (toll like receptor 6)
- TNF (tumor necrosis factor)
- TP53 (tumor protein p53)
- TPPP (tubulin polymerization promoting protein)
- TPPP2 (tubulin polymerization promoting protein family member 2)
- TPPP3 (tubulin polymerization promoting protein family member 3)
- TRABD2A (TraB domain containing 2A)
- TRABD2B (TraB domain containing 2B)
- TTBK1 (tau tubulin kinase 1)
- UNC13B (unc-13 homolog B)
- USP50 (ubiquitin specific peptidase 50)
- VCP (valosin containing protein)
- VEGFA (vascular endothelial growth factor A)
- WARS1 (tryptophanyl-tRNA synthetase 1)
